# substance-related disorder

Organism: Homo sapiens
Source: DISEASES (Jensen lab), knowledge channel; confidence from 1 to 5

A disease of mental health involving the abuse or dependence on a substance that is ingested in order to produce a high, alter one's senses, or otherwise affect functioning.

Genes annotated directly: confidence 5, MedlinePlus (30):
- OPRM1 (opioid receptor mu 1)
- FKBP5 (FKBP prolyl isomerase 5)
- DRD4 (dopamine receptor D4)
- ADH1B (alcohol dehydrogenase 1B (class I), beta polypeptide)
- ADH4 (alcohol dehydrogenase 4 (class II), pi polypeptide)
- GABRG1 (gamma-aminobutyric acid type A receptor subunit gamma1)
- CHRM2 (cholinergic receptor muscarinic 2)
- COMT (catechol-O-methyltransferase)
- ADH1C (alcohol dehydrogenase 1C (class I), gamma polypeptide)
- GABRG3 (gamma-aminobutyric acid type A receptor subunit gamma3)
- DRD2 (dopamine receptor D2)
- GAL (galanin and GMAP prepropeptide)
- CYP2B6 (cytochrome P450 family 2 subfamily B member 6)
- HTR2A (5-hydroxytryptamine receptor 2A)
- AVPR1A (arginine vasopressin receptor 1A)
- TAS2R16 (taste 2 receptor member 16)
- CSNK1E (casein kinase 1 epsilon)
- ALDH2 (aldehyde dehydrogenase 2 family member)
- PDYN (prodynorphin)
- OPRD1 (opioid receptor delta 1)
- BDNF (brain derived neurotrophic factor)
- GAD1 (glutamate decarboxylase 1)
- SLC6A3 (solute carrier family 6 member 3)
- PNOC (prepronociceptin)
- SLC6A4 (solute carrier family 6 member 4)
- HTR1B (5-hydroxytryptamine receptor 1B)
- GRIN2A (glutamate ionotropic receptor NMDA type subunit 2A)
- DRD3 (dopamine receptor D3)
- GABRA2 (gamma-aminobutyric acid type A receptor subunit alpha2)
- ABCB1 (ATP binding cassette subfamily B member 1)

Identifier: DOID:303
Synonyms: organic mental disorders, substance induced; PSAB; substance-related disorders; substance use disorder; substance use disorders
Parent terms: is a disease of mental health; is a Chemically-Induced Disorders
Child terms with annotated genes: substance abuse (15); Alcohol-Related Disorders (15); Narcotic-Related Disorders (19); substance dependence (19)
